Set: mRNA 3'-end processing (GO:0031124)
Species: Caenorhabditis elegans
Database: WormEnrichr library GO Biological Process AutoRIF Predicted zscore
Set type: genes predicted for the term from their co-expression with genes already linked to it

Genes (200):
aat-5, abts-3, acy-3, aex-3, apa-2, atgp-1, B0198.3, bam-2, bug-1, C24A8.6, C26D10.6, C34F6.10, camt-1, ccb-1, cdh-1, cdk-14, cdka-1, ceh-14, ceh-18, cest-19, cfi-1, ckr-2, clh-2, clip-1, cmk-1,
cpna-5, cst-2, ctbp-1, daf-5, deb-1, dep-1, dgk-1, DH11.5, dmsr-8, dnbp-1, dop-5, dyc-1, dyn-1, dys-1, egl-10, egl-19, egl-2, egl-30, egl-8, exc-7, F10E7.9, F21D12.3, F28E10.1, F32B5.7, F54G2.1,
fln-2, fmil-1, frm-3, frm-5.1, frm-8, gbb-1, gbb-2, gfrl-1, gid-2, gpb-1, gpcp-1, gsa-1, H10E21.5, H11E01.3, hda-4, hif-1, hlb-1, hlh-30, ida-1, ilcr-1, inx-1, jac-1, jip-1, jnk-1, jph-1,
K02A6.3, K09F5.6, kcc-2, kcnl-1, kin-1, kin-2, kin-29, klp-4, kpc-1, lec-3, lev-10, lfi-1, lgc-39, lim-9, lin-14, lin-17, lin-2, lin-59, madd-2, marc-5, mbl-1, mca-3, mec-1, mef-2, mfsd-6,
mig-39, mlk-1, mpz-1, myrf-2, nep-11, nep-2, nep-21, nhr-1, nhr-3, nhr-88, nlg-1, nrsn-1, nrx-1, olrn-1, par-1, pck-1, pde-1, pde-4, pde-6, pitp-1, plc-1, plx-2, pry-1, ptl-1, ptp-1,
ptp-3, qui-1, rbc-1, rbf-1, rgs-6, rhgf-1, rig-6, rimb-1, rpy-1, saeg-1, scd-1, sea-2, seb-3, shn-1, sipa-1, slo-1, slo-2, sma-9, sorb-1, spc-1, spv-1, sup-37, syd-1, syg-1, T12A7.2,
T13H5.1, T23F2.2, T28D6.4, T28D6.5, tax-6, tln-1, tmc-1, toe-4, tom-1, tpa-1, trk-1, trp-2, tub-2, twk-2, unc-1, unc-10, unc-103, unc-104, unc-13, unc-14, unc-18, unc-2, unc-33, unc-36, unc-41,
unc-43, unc-49, unc-51, unc-53, unc-64, unc-68, unc-7, unc-70, unc-73, unc-79, unc-80, unc-82, unc-9, vhp-1, VM106R.1, wdr-62, xbx-5, Y39G10AR.11, Y43F8C.3, Y54G2A.26, Y64G10A.7, zag-1, zfh-2, ZK470.2, zoo-1
